Relations of Homo sapiens FBXL12 in curated interaction databases, through Pathway Commons

FBXL12 interacts with A2M (BioGRID) [PMID 21163940]; ALDH3A1 (BioGRID) [PMID 26124079]; ALDH3A2 (BioGRID) [PMID 26124079]; ALDH3B1 (BioGRID) [PMID 26124079]; ANXA2 (BioGRID) [PMID 26124079]; APOE (BioGRID) [PMID 21163940]; ARSA (BioGRID) [PMID 33961781]; ASTN2 (BioGRID) [PMID 26124079]; BACH1 (BioGRID) [PMID 31257023]; BSG (BioGRID) [PMID 33961781]; CA6 (BioGRID) [PMID 33961781]; CAPN1 (BioGRID) [PMID 26124079]; CAPN2 (BioGRID) [PMID 26124079]; CCNF (BioGRID) [PMID 36114006]; CDC37 (IntAct/BioGRID) [PMID 21163940]; CDKN1A (BioGRID) [PMID 27215384]; CDKN1C (IntAct/BioGRID/HPRD) [PMID 18660753]; CLEC16A (BioGRID) [PMID 36538041]; COPS6 (IntAct/BioGRID) [PMID 21145461]; CTDP1 (IntAct/BioGRID) [PMID 31240132]; CUL1 (IntAct/BioGRID) [PMID 18660753, 21145461, 23324393, 26124079, 29103612, 35813202]; DOCK8 (IntAct/BioGRID) [PMID 25416956, 29892012]; ECSIT (BioGRID) [PMID 21163940]; EGLN3 (BioGRID) [PMID 26972000]; FAM174A (BioGRID) [PMID 33961781].
FBXL12 interacts with FBF1 (IntAct/BioGRID) [PMID 29892012]; FXYD3 (IntAct/BioGRID/HPRD) [PMID 16169070]; GEMIN4 (IntAct/BioGRID) [PMID 32296183]; GPR45 (BioGRID) [PMID 33961781]; GSTP1 (BioGRID) [PMID 26124079]; HGH1 (BioGRID) [PMID 26124079]; HSP90AA1 (BioGRID) [PMID 22939624]; HSP90AB1 (IntAct) [PMID 22939624]; JUN (BioGRID) [PMID 17704768]; LAMP3 (BioGRID) [PMID 33961781]; LNX1 (IntAct/BioGRID) [PMID 25416956]; MAST1 (IntAct/BioGRID) [PMID 21163940]; NPTN (BioGRID) [PMID 33961781]; NUBP2 (BioGRID) [PMID 33961781]; PRAME (BioGRID) [PMID 24035498]; PSEN1 (BioGRID) [PMID 21163940]; PSEN2 (IntAct/BioGRID) [PMID 21163940]; PSME3 (BioGRID) [PMID 27215384, 35271311]; RAMP3 (BioGRID) [PMID 33961781]; RBX1 (IntAct/BioGRID) [PMID 18660753]; RCN1 (BioGRID) [PMID 26124079]; RIGI (BioGRID) [PMID 32513696]; RNF32 (IntAct/BioGRID) [PMID 21163940]; RNH1 (BioGRID) [PMID 26124079]; SKP1 (IntAct/BioGRID) [PMID 18660753, 23324393, 26124079, 27215384, 27705803, 31257023 and 3 more].
FBXL12 interacts with SLA (BioGRID) [PMID 26124079]; SLURP1 (BioGRID) [PMID 33961781]; SMAD1 (BIND/HPRD) [PMID 15761153]; STYX (IntAct/BioGRID) [PMID 24035498, 27432908, 27880917, 28675297]; TGFBR1 (BIND/HPRD) [PMID 15761153]; THTPA (BioGRID) [PMID 33961781]; TNIP2 (BioGRID) [PMID 27609421]; TOP3B (BioGRID) [PMID 35748872]; TTC27 (BioGRID) [PMID 26124079]; UBE2D3 (BioGRID) [PMID 26124079]; ZNG1C (BioGRID) [PMID 26124079].
FBXL12 is in a complex with CUL1 (IntAct) [PMID 11961546, 14681455, 15520277, 23707388, 27215384, 33234069 and 1 more]; RBX1 (IntAct) [PMID 11961546, 14681455, 15520277, 23707388, 27215384, 33234069 and 1 more]; SKP1 (IntAct) [PMID 11961546, 14681455, 15520277, 23707388, 27215384, 33234069 and 1 more].